# Slc35 family of nucleotide sugar transporters (SLC35)

Organism: Drosophila melanogaster
Source: FlyBase gene groups

Members (15):
- frc (fringe connection)
- CG14971 (uncharacterized protein)
- Efr (ER GDP-fucose transporter)
- CG5281 (uncharacterized protein)
- Tango9 (Transport and Golgi organization 9)
- senju (senju)
- nac (neuronally altered carbohydrate)
- meigo (medial glomeruli)
- sll (slalom)
- CG42322 (uncharacterized protein)
- Papst2 (PAPS transporter 2)
- Ugalt (UDP-galactose transporter)
- CG8195 (uncharacterized protein)
- CG14511 (uncharacterized protein)
- CG14621 (uncharacterized protein)

Identifier: FBgg0000685
Parent terms: subgroup of Transmembrane carrier proteins (SLC)
